microRNA set: cellular response to reactive nitrogen species (GO:1902170)
Species: Mus musculus
Database: miEAA, GO Annotations indirect mature

microRNAs (4):
- mmu-miR-17-5p
- mmu-miR-23a-3p
- mmu-miR-301b-3p
- mmu-miR-30e-5p
